microRNA set: steroid hormone aporeceptor complex (GO:0005831)
Species: Mus musculus
Database: miEAA, GO Annotations indirect mature

microRNAs (1):
mmu-miR-9-5p
